Organism: Drosophila melanogaster
Source: Gene Ontology annotations
Aspect: biological process
Evidence codes: IBA biological aspect of ancestor; IDA direct assay; IEA electronic annotation; IGI genetic interaction; IMP mutant phenotype; ISS sequence or structural similarity

Genes annotated directly (17):
- cac (cacophony): involved in, IGI with GluRIIA, Exn PMID:19249276
- CASK (CASK): involved in, IDA PMID:15872064; IBA
- Cdc42 (Cell division cycle 42): involved in, IMP PMID:30904609
- cpx (complexin): involved in, IMP PMID:19914185
- Dyb (Dystrobrevin): involved in, IMP PMID:30904609
- Dys (Dystrophin): involved in, IMP PMID:16399704; IDA PMID:18463264; IEA
- Exn (Ephexin): involved in, IGI with GluRIIA, cac PMID:19249276
- Frq1 (Frequenin 1): involved in, ISS PMID:19861494
- Frq2 (Frequenin 2): involved in, IGI with Frq1 PMID:19861494
- gbb (glass bottom boat): involved in, IDA PMID:18463264
- GluRIIA (Glutamate receptor IIA): involved in, IGI with Exn, cac PMID:19249276
- Mctp (Multiple C2 domain and transmembrane region protein): involved in, IMP PMID:28485711; IBA
- nemy (no extended memory): involved in, IMP PMID:26237434
- Rab3 (Rab3): involved in, IMP PMID:21338884
- Rab3-GAP (Rab3 GTPase activating protein): involved in, IMP PMID:21338884
- Syt4 (Synaptotagmin 4): involved in, IMP PMID:19822673
- twit (target of wit): involved in, IMP PMID:22467519

Further genes annotated to more specific terms (17):
GABA-B-R2, BicD, Sytalpha, mir-1000, Rap1, Rim, KaiR1D, sky, Syt1, Syt7, SH3PX1, Ih, mop, Sol1, NFAT, Rab3GAP1, Fife

GO term: regulation of neurotransmitter secretion
Any process that modulates the frequency, rate or extent of the regulated release of a neurotransmitter from a cell.
Identifier: GO:0046928
Parent terms: is a modulation of chemical synaptic transmission; is a regulation of neurotransmitter transport; is a regulation of secretion by cell
Regulates: regulates neurotransmitter secretion
Child terms with annotated genes: positive regulation of neurotransmitter secretion (6); negative regulation of neurotransmitter secretion (3); regulation of glutamate secretion, neurotransmission (5); regulation of synaptic vesicle exocytosis (11)
